NOTCH4 Intracellular Domain Regulates Transcription
Homo sapiens, Harmonizome dataset Reactome Pathways 2024

Link: https://reactome.org/PathwayBrowser/#/R-HSA-9013695
Set type: pathway
Association: protein-pathway associations from curated pathways
Measurement: association by literature curation

Genes (20):
NOTCH2, MAMLD1, ACTA2, NOTCH1, SMAD3, SNW1, NOTCH4, FLT4, HEY2, CREBBP, EP300, HES5, HEY1, MAML3, MAML1, KAT2A, MAML2, KAT2B, HES1, RBPJ
